# PD135124

Organism: Homo sapiens
Source: Probes & Drugs

Targets (21):
- GPR35 (G protein-coupled receptor 35): biochemical pActivity 5.21
- DDIT3 (DNA damage inducible transcript 3): biochemical pActivity 5.31
- PHKA2 (phosphorylase kinase regulatory subunit alpha 2): biochemical pActivity 4.87
- TP53 (tumor protein p53): biochemical pActivity 4.6
- ALDH1A1 (aldehyde dehydrogenase 1 family member A1): biochemical pActivity 6.65
- PKM (pyruvate kinase M1/2): biochemical pActivity 5.1
- FFP: biochemical pActivity 5.45
- RORC (RAR related orphan receptor C): biochemical pActivity 5.78
- CAMC: cross-linking agent; covalent
- MAPT (microtubule associated protein tau): biochemical pActivity 4.53
- MAPK1 (mitogen-activated protein kinase 1): biochemical pActivity 4.4
- MGLL (monoglyceride lipase): covalent; biochemical pActivity 5.77
- GPR55 (G protein-coupled receptor 55): biochemical pActivity 5.01
- AMPC: biochemical pActivity 4.3
- CAMB: cross-linking agent; covalent
- NPSR1 (neuropeptide S receptor 1): biochemical pActivity 4.9
- HTT (huntingtin): biochemical pActivity 5.3
- HPGD (15-hydroxyprostaglandin dehydrogenase): biochemical pActivity 5.65
- FAAH (fatty acid amide hydrolase): covalent; biochemical pActivity 4.74
- LMNA (lamin A/C): biochemical pActivity 5.28
- RECQL (RecQ like helicase): biochemical pActivity 4.4
